Organism: Gallus gallus
Source: Gene Ontology annotations
Aspect: biological process
Evidence codes: IEA electronic annotation

Genes annotated directly (1):
- GCH1 (GTP cyclohydrolase 1): involved in, IEA

Further genes annotated to more specific terms (5):
PCBD1 PCBD2 PTS QDPR SPR

GO term: tetrahydrobiopterin metabolic process
The chemical reactions and pathways involving tetrahydrobiopterin, the reduced form of biopterin (2-amino-4-hydroxy-6-(1,2-dihydroxypropyl)-pteridine). It functions as a hydroxylation coenzyme, e.g. in the conversion of phenylalanine to tyrosine.
Identifier: GO:0046146
Synonyms: 5,6,7,8-tetrahydrobiopterin metabolic process; tetrahydrobiopterin metabolism
Parent terms: is a diol metabolic process; is a pteridine-containing compound metabolic process
Child terms with annotated genes: tetrahydrobiopterin biosynthetic process (6)
